unidimensional cell growth
Sus scrofa, Gene Ontology annotations

The process in which a cell irreversibly increases in size in one [spatial] dimension or along one axis, resulting in the morphogenesis of the cell.

Identifier: GO:0009826
Synonyms: cell growth along one axis; cell growth in one dimension; cell morphogenesis by unidimensional growth; polar cell growth; polarized cell growth
Parent terms: is a cell morphogenesis; is a cell growth; is a developmental growth involved in morphogenesis
Child terms with annotated genes: cell tip growth (1)
Aspect: biological process
Evidence codes: IEA electronic annotation

Genes annotated directly (1):
- BIN3 (bridging integrator 3): involved in, IEA

Further genes annotated to more specific terms (1):
EDN2
